membrane repolarization during bundle of His cell action potential
Macaca mulatta, Gene Ontology annotations

The process in which ions are transported across a membrane such that the bundle of His cardiac muscle cell membrane potential changes in the direction from the positive membrane potential at the peak of the action potential towards the negative resting potential.

Identifier: GO:0086050
Synonyms: membrane repolarization during bundle of His cardiac muscle cell action potential
Parent terms: is a membrane repolarization during cardiac muscle cell action potential; part of bundle of His cell action potential
Aspect: biological process
Evidence codes: IEA electronic annotation

Genes annotated directly (1):
- KCNA5 (potassium voltage-gated channel subfamily A member 5): involved in, IEA
